Organism: Homo sapiens
Source: miEAA, miRTarBase mature

microRNAs (13):
hsa-miR-760, hsa-miR-4760-5p, hsa-miR-1276, hsa-miR-369-5p, hsa-miR-8057, hsa-miR-6822-3p, hsa-miR-221-3p, hsa-miR-146a-3p, hsa-miR-1-3p, hsa-miR-34a-5p, hsa-miR-4766-5p, hsa-miR-8061, hsa-miR-1245b-5p

microRNA set: HIST2H3D
